Structure: adult fruitless pSP-b (female) neuron
Species: Drosophila melanogaster
Database: Alliance of Genome Resources curated wild-type expression
Description: Adult female fruitless neuron that develops from neuroblast DPLl1 (SLPpl1) (Ito et al., 2013; Yu et al., 2013). There are approximately 19 of these cells per hemisphere (Cachero et al., 2010).
Identifier: FBbt:00110525
Synonyms: female pSP-b neuron
Parent terms: is a adult fruitless pSP-b neuron; part of female organism

Genes expressed here (1):
- fru (fruitless): (adult stage, in situ reporter) PMID:20832311
